Infarction middle cerebral artery
Mus musculus, miEAA, MNDR precursor

microRNAs (165):
mmu-let-7b, mmu-let-7c-2, mmu-let-7d, mmu-let-7e, mmu-let-7i, mmu-mir-101b, mmu-mir-106b, mmu-mir-1188, mmu-mir-1198, mmu-mir-1199, mmu-mir-122, mmu-mir-1224, mmu-mir-125a, mmu-mir-125b-1, mmu-mir-127, mmu-mir-133b, mmu-mir-134, mmu-mir-135a-1, mmu-mir-136, mmu-mir-139, mmu-mir-141, mmu-mir-143, mmu-mir-146b, mmu-mir-148a, mmu-mir-149,
mmu-mir-150, mmu-mir-151, mmu-mir-153, mmu-mir-154, mmu-mir-155, mmu-mir-16-1, mmu-mir-181c, mmu-mir-181d, mmu-mir-182, mmu-mir-183, mmu-mir-185, mmu-mir-187, mmu-mir-1894, mmu-mir-1897, mmu-mir-18a, mmu-mir-193b, mmu-mir-1966, mmu-mir-1982, mmu-mir-19a, mmu-mir-200a, mmu-mir-200b, mmu-mir-200c, mmu-mir-202, mmu-mir-203, mmu-mir-204,
mmu-mir-206, mmu-mir-208a, mmu-mir-218-2, mmu-mir-22, mmu-mir-221, mmu-mir-222, mmu-mir-223, mmu-mir-23a, mmu-mir-24-1, mmu-mir-24-2, mmu-mir-26b, mmu-mir-27a, mmu-mir-291a, mmu-mir-296, mmu-mir-297c, mmu-mir-3067, mmu-mir-3068, mmu-mir-3077, mmu-mir-30a, mmu-mir-30b, mmu-mir-30c-2, mmu-mir-30d, mmu-mir-31, mmu-mir-320, mmu-mir-323,
mmu-mir-324, mmu-mir-326, mmu-mir-328, mmu-mir-33, mmu-mir-330, mmu-mir-331, mmu-mir-337, mmu-mir-339, mmu-mir-342, mmu-mir-345, mmu-mir-346, mmu-mir-34b, mmu-mir-34c, mmu-mir-351, mmu-mir-361, mmu-mir-369, mmu-mir-370, mmu-mir-375, mmu-mir-376a, mmu-mir-376c, mmu-mir-377, mmu-mir-379, mmu-mir-383, mmu-mir-384, mmu-mir-410,
mmu-mir-421, mmu-mir-423, mmu-mir-425, mmu-mir-429, mmu-mir-431, mmu-mir-433, mmu-mir-434, mmu-mir-448, mmu-mir-450b, mmu-mir-455, mmu-mir-466h, mmu-mir-467b, mmu-mir-467e, mmu-mir-468, mmu-mir-470, mmu-mir-483, mmu-mir-487b, mmu-mir-488, mmu-mir-493, mmu-mir-509, mmu-mir-5107, mmu-mir-532, mmu-mir-539, mmu-mir-540, mmu-mir-541,
mmu-mir-543, mmu-mir-574, mmu-mir-582, mmu-mir-592, mmu-mir-598, mmu-mir-615, mmu-mir-652, mmu-mir-665, mmu-mir-666, mmu-mir-667, mmu-mir-668, mmu-mir-669b, mmu-mir-669c, mmu-mir-669d, mmu-mir-669e, mmu-mir-674, mmu-mir-675, mmu-mir-677, mmu-mir-679, mmu-mir-702, mmu-mir-708, mmu-mir-712, mmu-mir-741, mmu-mir-742, mmu-mir-743b,
mmu-mir-744, mmu-mir-760, mmu-mir-764, mmu-mir-770, mmu-mir-7b, mmu-mir-872, mmu-mir-875, mmu-mir-877, mmu-mir-883a, mmu-mir-883b, mmu-mir-92b, mmu-mir-93, mmu-mir-96, mmu-mir-98, mmu-mir-99b
